Disease: Short Qt Syndrome
Species: Homo sapiens
Database: DisGeNET, all sources
UMLS: C2348199
Class: Disease or Syndrome

Score 0.3 or more (1):
KCNQ1

Score 0.1 to 0.3 (1):
KCNH2

Score below 0.1, mostly text-mined (8):
- KCNJ2 (potassium inwardly rectifying channel subfamily J member 2)
- KCNE1 (potassium voltage-gated channel subfamily E regulatory subunit 1)
- CACNA1C (calcium voltage-gated channel subunit alpha1 C)
- CACNA2D1 (calcium voltage-gated channel auxiliary subunit alpha2delta 1)
- RYR2 (ryanodine receptor 2)
- SLC4A3 (solute carrier family 4 member 3)
- SNTA1 (syntrophin alpha 1)
- MYPN (myopalladin)
